GlyGen Glycosylated Proteins
Organism: Homo sapiens
Source: Harmonizome
Proteins glycosylated by saccharide ligands from glycosylation site citations

G05380VG: MMP9
G21507RO: ACE2
G69108CV: BPNT2, GOLM1
G90734RJ: GGH, IGHG1, PREX2, SAP30
G47279LF: EPO
G48809BS: EPO
G41522EV: VTN
G32854GF: F10
G02561FC: EPO, IL2
G38887TM: MUC1, MUC2, MUC5AC, MUC5B
G28135GF: PTGDS
G85121LW: ARSA
G77038WW: PLAT
G68873DS: FN1, UMOD
G66933CM: CLU, FN1, LAMP1, LAMP2, MUC6
G44268RP: CDH5
G59471TH: IGHG1, IGHG2, IGHG3, IGHG4, PSAP
G39203UC: RNASE2
G46241DR: CHRDL2, CSN1S1
G28839WC: APOB
G47325XO: MUC1, MUC4
G09482NW: KLK1, PLAT
G01079KY: CD59
G18717LR: F9, TNFRSF1B
G64161CC: FST
G25713RA: TIMP1
G28052FT: ACE2
G18804KX: SERPING1, UMOD
G29898ES: CDS2, KLK3
G15508AW: F3
